Disease: autosomal dominant intellectual developmental disorder 67
Species: Xenopus tropicalis
Database: Alliance of Genome Resources disease annotations
Description: An autosomal dominant intellectual developmental disorder characterized by global developmental delay with variably impaired intellectual development apparent from infancy or early childhood that has material basis in heterozygous mutation in the GRIA1 gene on chromosome 5q33.
Identifier: DOID:0061040
Synonyms: autosomal dominant mental retardation 67; MRD67
Parent terms: is a autosomal dominant intellectual developmental disorder
Evidence codes: IEA electronic annotation

Associated genes (1):
- gria1 (glutamate receptor, ionotropic, AMPA 1): implicated via orthology, IEA based on GRIA1 (Hsa)
